# PMC6547541-13059 2019 1713 MOESM2 ESM.xlsx-Clo UP-Unnamed 24

Organism: Homo sapiens
Source: Enrichr library Rummagene signatures
Set type: gene sets mined from supplementary tables of open-access papers
Resource: https://rummagene.com/

Labelled up (48):
SYT16, MAPK8IP2, SOBP, RHBDL2, CARMIL2, TXK, TMPRSS4, SAA2, SSBP4, RUFY3, USP2, STMN3, SLC25A5, TMOD1, TMEM175, PF4, PODXL2, SNCG, PRKD1, SH2D3C, TTPA, VTA1, RIMBP2, OTOGL, TMEM198,
SV2A, NR6A1, SAA1, SLC8A2, PSD, PF4V1, PDCL3, RAB38, MTSS2, SOX4, SCHIP1, SLC7A4, SLC12A5, TSPAN2, NPDC1, TMEM145, RGS9, RASSF9, TNF, PKD1, VWC2L, KLHL24, VEGFB

Study: PMC6547541
